# androstan-3-alpha,17-beta-diol dehydrogenase (NAD+) activity

Organism: Homo sapiens
Source: Gene Ontology annotations
Aspect: molecular function
Evidence codes: IBA biological aspect of ancestor; IDA direct assay; IEA electronic annotation

Catalysis of the reaction: NAD+ + androstan-3-alpha,17-beta-diol = 17-beta-hydroxyandrostan-3-one + NADH + H+.

Genes annotated directly (4):
- RDH16 (retinol dehydrogenase 16): enables, IDA PMID:10329026; IDA PMID:9677409; IEA
- DHRS9 (dehydrogenase/reductase 9): enables, IDA PMID:11294878; IEA; IBA
- HSD17B6 (hydroxysteroid 17-beta dehydrogenase 6): enables, IDA PMID:11360992; IEA
- RDH5 (retinol dehydrogenase 5): enables, IDA PMID:9931293; IEA

Genes annotated directly: enables, IEA (5):
- HSD17B10 (hydroxysteroid 17-beta dehydrogenase 10)
- AKR1C1 (aldo-keto reductase family 1 member C1)
- AKR1C2 (aldo-keto reductase family 1 member C2)
- AKR1C3 (aldo-keto reductase family 1 member C3)
- AKR1C4 (aldo-keto reductase family 1 member C4)

Identifier: GO:0047044
Parent terms: is a steroid dehydrogenase activity, acting on the CH-OH group of donors, NAD or NADP as acceptor
